Disease: Childhood Medulloblastoma
Species: Homo sapiens
Database: DisGeNET, all sources
UMLS: C0278510
Class: Neoplastic Process

Score 0.3 or more (43):
CTNNB1, MYC, MYCN, OTX2, PIK3CG, PTCH1, STAT3, SUFU, ATOH1, APC, CDK6, ERBB2, RASSF1, ESR2, HIC1, DNMT1, PDGFRA, BRD4, BRCA2, PRAME, MYCL, S100A4, S100A6, S100A10, SCG5,
VAV1, PTCH2, STRADA, CCNE1, FLI1, MPL, BRD2, SKP2, KAT6A, BRD3, IRS2, SCML2, KDM4B, KDM4C, EHMT1, L3MBTL2, L3MBTL3, SMYD4

Score 0.1 to 0.3 (10):
- AKT1 (AKT serine/threonine kinase 1)
- BCL2 (BCL2 apoptosis regulator)
- BMI1 (BMI1 proto-oncogene, polycomb ring finger)
- EZH2 (enhancer of zeste 2 polycomb repressive complex 2 subunit)
- GLI1 (GLI family zinc finger 1)
- PIK3CA (phosphatidylinositol-4,5-bisphosphate 3-kinase catalytic subunit alpha)
- PIK3CB (phosphatidylinositol-4,5-bisphosphate 3-kinase catalytic subunit beta)
- PIK3CD (phosphatidylinositol-4,5-bisphosphate 3-kinase catalytic subunit delta)
- SHH (sonic hedgehog signaling molecule)
- TP53 (tumor protein p53)

Score below 0.1, mostly text-mined (718):
REST, SMO, PROM1, CDKN2A, PTEN, CASP8, DDX3X, EGFR, GLI2, NGFR, PLK1, YAP1, FUT4, HGF, MET, CXCR4, TNFSF10, NES, DNER, CCND1, BDNF, EPHB2, ESR1, GFI1, MDM2,
MSI1, NOTCH1, MAPK1, TP73, VEGFA, PPM1D, MXD3, KCTD11, MIR34A, ALK, COL9A1, COL9A2, COL9A3, COMP, FOXM1, HIF1A, HES1, IGF1, IGF1R, IRS1, LIF, MMP9, NTRK1, SCN8A, CXCL12,
SOX2, SPARC, TFRC, CD274, FOXR2, CASP3, CDH1, CDKN2C, ELAVL2, ERBB4, MTOR, GFAP, GLI3, IGF2, IL6, JAG2, MGMT, NGF, NTF3, PAX3, PPARG, CCL2, SMARCB1, SOX4, SOX9,
SST, TERT, TIMP3, TRE-TTC3-1, ZIC1, KMT2D, HDAC9, HPSE, TREH, SIRT1, ARHGAP24, MIR221, MIR494, COMMD3-BMI1, APEX1, ADGRB1, BMP2, CD1D, CDK4, CDKN1B, CDKN2B, CHEK1, CRABP2, CRK, CRMP1,
MAPK14, CUX1, DHFR, DMBT1, DNMT3A, EFNB1, EIF4E, EPAS1, PTK2B, FOXG1, GJA1, GSTM1, H2AX, HDAC1, HMGA1, IFNB1, IFNG, IL6ST, IL17A, INSM1, ITGB1, LASP1, LDHA, LIFR, MXD1,
SMAD3, ABCC1, MT-CO2, MXI1, NEUROD1, GNE, NPR3, NT5E, NTRK2, PAWR, PAX5, PCNA, PDGFRB, ABCB1, PIN1, PLAU, PMS2, MAPK8, MAP2K7, PTGS2, PTPN11, RAC1, RAD51, RELA, REN,
SFRP1, SMARCA4, SNAI1, SNAP25, SOX11, SYP, SYT1, TNF, TSC2, KDM6A, VIM, WEE1, PCGF2, BTG2, AIMP2, SLC25A16, GFI1B, NRP2, CD163, GRAP2, RPH3AL, KMT2B, KIF14, LRPPRC, CIB1,
AHSA1, SPINT2, BTG3, KDM1A, KDM6B, GPR161, RNF19A, ZNF521, POLDIP2, DKK3, HPGDS, UHRF1, L1TD1, PID1, ZNF331, CDCA7L, GFOD3P, USP37, GORASP1, WNK1, CCM2, RITA1, PDIK1L, KCTD21, LIN28B,
MIR10B, MIR183, MIR199B, MIR206, MIR31, CRNDE, MIR584, CD24, LOXL1-AS1, MTCO2P12, LOC110806263, H3P10, ABR, ACHE, ACP3, ACTB, ADAM8, PARP1, ADRA1A, ADRA2B, GRK2, AFM, JAG1, AHR, ALOX5,
BIRC2, APOE, APRT, FAS, FASLG, AQP6, AR, ARR3, ASAH1, ASS1, ATM, ATP7A, BAX, BCAT1, BCR, BMP7, BRCA1, BRAF, BRS3, C3, C3AR1, CALB1, CANX, CASP9, CASR,
CCNB1, CCND2, SCARB1, CDK1, CDC25A, CDH2, CDH5, CDK2, CDK5, CDK9, CDKN2D, CHRM2, COL1A2, MAP3K8, CREBBP, CRX, CSF1R, CSF2, CSF3, CSNK1A1, CCN2, CTSB, CXADR, CYP1A1, CYP1B1,
CYP2B6, CYP3A5, DAPK1, DCX, DNMT3B, DRD4, DVL2, E2F1, EDNRA, EEF1D, EFNA3, EFNA5, EGF, EIF4A2, EIF4EBP1, EIF4G1, ELAVL1, MARK2, EPHA1, EPHA3, EPHA7, EPHB1, EPHX1, ERCC2, ESRRB,
EYA1, F2R, F3, FABP4, FAP, FAT1, FBN2, FECH, FGF2, FOXS1, FOLR1, FRZB, GAB1, GABRA5, GDI2, GH1, GJB2, GPC3, GNAS, GNRH1, GPR42, GRK5, GRK6, MKNK2, GRB2,
GRIA1, GRM4, GRPR, GSN, GSR, GSTM2, GSTP1, GSTT1, MSH6, GYS2, HCLS1, HELLS, HK2, HLA-A, HMGB1, HMOX1, NR4A1, HOXA5, HOXA10, HOXB4, HSP90AA1, IDH1, IDH2, IDUA, IFI27,
IGFBP3, RBPJ, IL2RB, IL4, IDO1, IRF1, IRF2, ITGA2, ITGA5, ITGAV, JAK2, KDR, KIT, KIF22, TNPO1, LAMC2, STMN1, LIG4, MAP2, MCL1, MCM2, MCM3, MCM4, MCM7, MDM4,
MEF2A, MEIS1, MAP3K1, MAP3K3, MFAP1, CD99, MMP2, MMP14, MNT, MSH3, RNR2, MMUT, MYB, NBN, NEUROG1, NFKBIA, NHLH1, NNAT, NOS1, NOS2, NRL, NTRK3, ROR2, CLDN11, OTX1,
PAFAH1B1, PRDX1, SERPINE1, PAX6, CDK16, PCYT1A, PECAM1, PKM, PLEC, PNMT, POLB, POLD1, POU4F1, POU5F1, PPARA, PPARD, PTPA, PRKAR1A, MAPK3, MAPK7, MAP2K1, MAP2K2, MAP2K5, PRL, PSMD9,
PTGDS, PVR, RAF1, RALGDS, RBP2, RFX1, RPL30, RPS20, RPS27, RRM1, S100A1, S100A9, S100B, SDC1, SET, SFRP2, SGK1, SH3GL1, SLC1A2, SLC5A5, SLC8A1, SLC16A1, SMN1, SMN2, SNCA,
SOD2, SON, SPG7, SPP1, SRC, SSTR4, SULT1E1, AURKA, ABCC8, TAFAZZIN, TCF4, TCF3, TCF7L2, TRBV20OR9-2, TDG, TEAD4, TF, TGFB2, THBS1, THBS2, TNFRSF1B, TOP1, TOP2A, TOP2B, TP53BP1,
TPM3, CRISP2, TRPC4, TTK, TTR, TYMS, EZR, VIP, WNT5A, ZIC2, PRDM2, BRPF1, USP7, PSCA, GPR68, SLC7A5, AXIN1, H3C1, H3C4, H3C3, H3C6, H3C11, H3C8, H3C12, H3C10,
H3C2, MAD1L1, CAMK1, MKNK1, KHSRP, SOCS1, TNKS, BECN1, TNFRSF10A, NRP1, TSC22D1, KAT2B, NR1I2, MBD2, H3C7, F2RL3, SOCS3, RNF8, MTA1, NEURL1, LPAR2, ZMYM3, AURKB, PTTG1, GPR37L1,
SOCS6, KLF4, SLIT2, HAND1, NTN1, ABCG2, MED27, MAP4K4, BAG3, AKAP12, MTSS1, MELK, NR1I3, HDAC5, HUWE1, TRIM13, OLIG2, CDK2AP2, EFS, TUBB3, PIAS3, PRMT5, ZBTB18, ZNRD2, KHDRBS3,
CXCR6, DCTN6, POLD3, PLK4, MAP3K2, SUB1, PRDX3, GCN1, METAP2, RPP14, KIF3A, PSIP1, MAP4K1, DDX42, CILK1, DKK1, TRIM32, TBC1D9, HEY2, PPP1R15A, CADM1, SUN2, RASGRP3, CIZ1, GNL3,
SIGLEC7, LAT, KCNH5, PDCD4, LAMTOR2, DNAJC15, EEF2K, TMED7, FZR1, UBE2J1, DCDC2, DTL, IL23A, SF3B6, MAP3K20, BCOR, ATG16L1, FBXW7, MCM10, POMGNT1, CHD7, LYAR, KBTBD4, WDR11, INPP5E,
EIF5A2, BARHL1, GPR137, FSTL5, CHPT1, ACKR3, TWSG1, PCDH10, CIP2A, GRHL3, CREBZF, PRUNE1, KMT2C, TGIF2, ALX4, HHIP, DDX31, MARCKSL1, WNK4, KCTD15, SLC52A2, RIOX1, LIN28A, DHDDS, WLS,
CD276, COL18A1, MAP1LC3B, SESN2, CDCA7, CCDC8, SPZ1, MYO18B, PHF5A, RIOX2, TMEM200A, DIS3L, BATF2, OVCA2, SLCO6A1, PWAR1, DAB2IP, ARHGAP36, KCTD6, ARL13B, PRSS55, UNC5B, MPEG1, SKA3, RICTOR,
EBF3, ASPM, TRIM59, EIF4E3, SPOPL, NRBP2, PWAR4, TICAM2, GSTK1, ASPG, KMT5A, MIR100HG, MIRLET7A2, MIRLET7E, MIR100, MIR106B, MIR10A, MIR125A, MIR128-1, MIR181C, MIR182, MIR192, MIR19A, MIR204, MIR21,
MIR211, MIR217, MIR219A1, MIR224, MIR27A, MIR29A, MIR29C, MIR30A, MIR30D, MIR34C, MIR17HG, MIR135B, MIR323A, MIR324, MIR367, MIR378A, MIR383, MIR449A, MIR431, MIR146B, MIR495, MIR512-2, MIR520G, MIR527, POU5F1P3,
POU5F1P4, UCA1, CXADRP1, MIR33B, MIR593, CCR2, ESRG, CDKN2B-AS1, MIR935, TMED7-TICAM2, LINC01672, CCAT1, MIR4521, NKX2-2-AS1, IRAIN, CERNA3, H3P8, H3P23
